Organism: Arabidopsis thaliana
Source: Gene Ontology annotations
Aspect: molecular function
Evidence codes: IDA direct assay

Genes annotated directly (1):
- AT4G39690 (MICOS complex subunit): enables, IDA PMID:26898467

GO term: cardiolipin binding
Binding to cardiolipin.
Identifier: GO:1901612
Parent terms: is a phosphatidylglycerol binding
